MAGED2
Homo sapiens, miEAA, miRTarBase mature

microRNAs (2):
hsa-miR-335-5p, hsa-miR-877-3p
